Gene set: SK-LU-1
Species: Homo sapiens
Database: Harmonizome dataset COSMIC Cell Line Gene CNV Profiles
Description: Non-small cell lung cancer cell line. (BRENDA Tissue and Enzyme Source Ontology, BTO_0003029)
Set type: cell line
Association: gene-cell line associations by copy number variation of gene across cell lines
Measurement: copy number variation by microarray

High copy number (28):
- UBR2 (ubiquitin protein ligase E3 component n-recognin 2)
- TRERF1 (transcriptional regulating factor 1)
- DAAM2 (dishevelled associated activator of morphogenesis 2)
- MOCS1 (molybdenum cofactor synthesis 1)
- GUCA1A (guanylate cyclase activator 1A)
- GUCA1B (guanylate cyclase activator 1B)
- MRPS10 (mitochondrial ribosomal protein S10)
- C6orf132 (chromosome 6 open reading frame 132)
- TAF8 (TATA-box binding protein associated factor 8)
- CCND3 (cyclin D3)
- KIF6 (kinesin family member 6)
- DEFB119 (defensin beta 119)
- MIR3193 (microRNA 3193)
- ID1 (inhibitor of DNA binding 1)
- HM13 (histocompatibility minor 13)
- BCL2L1 (BCL2 like 1)
- COX4I2 (cytochrome c oxidase subunit 4I2)
- HM13-AS1 (HM13 antisense RNA 1)
- LINC00028 (long independently transcribed non-coding RNA 28)
- DEFB121 (defensin beta 121)
- DEFB124 (defensin beta 124)
- DEFB116 (defensin beta 116)
- DEFB115 (defensin beta 115)
- DEFB122 (defensin beta 122 (pseudogene))
- DEFB123 (defensin beta 123)
- DEFB118 (defensin beta 118)
- REM1 (RRAD and GEM like GTPase 1)
- COL26A1 (collagen type XXVI alpha 1 chain)

Low copy number (35):
- GUSBP1 (GUSB pseudogene 1)
- CDH12 (cadherin 12)
- CDH9 (cadherin 9)
- PMCHL1 (pro-melanin concentrating hormone like 1 (pseudogene))
- CDH6 (cadherin 6)
- CTNND2 (catenin delta 2)
- PDZD2 (PDZ domain containing 2)
- GOLPH3 (golgi phosphoprotein 3)
- ZFR (zinc finger RNA binding protein)
- MIR4279 (microRNA 4279)
- MTMR12 (myotubularin related protein 12)
- PRDM9 (PR/SET domain 9)
- LSP1P3 (LSP1 pseudogene 3)
- RHD (Rh blood group D antigen)
- PSG3 (pregnancy specific beta-1-glycoprotein 3)
- PSG7 (pregnancy specific beta-1-glycoprotein 7)
- PSG10P (pregnancy specific beta-1-glycoprotein 10, pseudogene)
- PSG1 (pregnancy specific beta-1-glycoprotein 1)
- PSG11 (pregnancy specific beta-1-glycoprotein 11)
- LOC100289650
- HLA-H (major histocompatibility complex, class I, H (pseudogene))
- HLA-J (major histocompatibility complex, class I, J (pseudogene))
- PSG6 (pregnancy specific beta-1-glycoprotein 6)
- HCG4B (HLA complex group 4B)
- IFNA5 (interferon alpha 5)
- KLHL9 (kelch like family member 9)
- ELAVL2 (ELAV like RNA binding protein 2)
- IFNA6 (interferon alpha 6)
- IFNA13 (interferon alpha 13)
- IFNA2 (interferon alpha 2)
- ALG1L2 (ALG1 chitobiosyldiphosphodolichol beta-mannosyltransferase like 2)
- IFNA8 (interferon alpha 8)
- IFNA1 (interferon alpha 1)
- BTNL3 (butyrophilin like 3)
- IFNE (interferon epsilon)
